quaternary ammonium group transmembrane transporter activity
Homo sapiens, Harmonizome dataset GO Molecular Function Annotations

Catalysis of the transfer of quaternary ammonium groups from one side of a membrane to the other. Quaternary ammonium groups are any compound that can be regarded as derived from ammonium hydroxide or an ammonium salt by replacement of all four hydrogen atoms of the NH4+ ion by organic groups. (Gene Ontology, GO_0015651)

Link: http://amigo.geneontology.org/amigo/term/GO:0015651
Set type: molecular function
Association: gene-molecular function associations from curated gene annotations
Measurement: association by literature curation

Genes (8):
SLC22A5, SLC22A2, SLC22A3, SLC25A29, SLC22A16, SLC22A8, SLC22A4, SLC22A1
